UDP-glucose 6-dehydrogenase activity
Danio rerio, Gene Ontology annotations

Catalysis of the reaction: H2O + 2 NAD+ + UDP-alpha-D-glucose = 3 H+ + 2 NADH + UDP-alpha-D-glucuronate.

Identifier: GO:0003979
Parent terms: is a oxidoreductase activity, acting on the CH-OH group of donors, NAD or NADP as acceptor
Aspect: molecular function
Evidence codes: IMP mutant phenotype

Genes annotated directly (1):
- g6pd (glucose-6-phosphate dehydrogenase): enables, IMP PMID:30279493
